granzyme-mediated programmed cell death signaling pathway
Gallus gallus, Gene Ontology annotations

The series of molecular signals induced by granzymes which triggers the cell death of a cell. The pathway starts with reception of a granzyme signal, and ends when the execution phase of cell death is triggered. Granzymes are serine proteases that are secreted by cytotoxic T cells and natural killer cells to induce cell death in target cells.

Identifier: GO:0140507
Parent terms: is a signal transduction; part of programmed cell death
Aspect: biological process
Evidence codes: IBA biological aspect of ancestor; IEA electronic annotation

Genes annotated directly (5):
- A0A8V0ZRY6: involved in, IEA
- LAMP1 (lysosomal associated membrane protein 1): involved in, IEA
- GZMA (granzyme A): involved in, IBA; IEA
- GZMK (granzyme K): involved in, IBA
- BNIP3 (BCL2 interacting protein 3): involved in, IEA
